Organism: Homo sapiens
Source: miEAA, GO Annotations indirect mature

microRNAs (53):
hsa-miR-122-5p, hsa-miR-122b-3p, hsa-miR-1237-3p, hsa-miR-1245a, hsa-miR-1248, hsa-miR-1273h-5p, hsa-miR-15b-5p, hsa-miR-1827, hsa-miR-192-5p, hsa-miR-21-3p, hsa-miR-215-5p, hsa-miR-26a-5p, hsa-miR-30b-3p, hsa-miR-30c-1-3p, hsa-miR-30c-2-3p, hsa-miR-3122, hsa-miR-3176, hsa-miR-3620-3p, hsa-miR-3689a-3p, hsa-miR-3689b-3p, hsa-miR-3689c, hsa-miR-383-3p, hsa-miR-3913-5p, hsa-miR-3922-3p, hsa-miR-3929,
hsa-miR-4478, hsa-miR-450a-1-3p, hsa-miR-4649-3p, hsa-miR-4722-5p, hsa-miR-4757-5p, hsa-miR-4768-3p, hsa-miR-500a-5p, hsa-miR-504-5p, hsa-miR-526b-5p, hsa-miR-5693, hsa-miR-640, hsa-miR-6513-5p, hsa-miR-665, hsa-miR-6744-3p, hsa-miR-6746-5p, hsa-miR-6771-5p, hsa-miR-6779-5p, hsa-miR-6780a-5p, hsa-miR-6788-5p, hsa-miR-6808-5p, hsa-miR-6868-3p, hsa-miR-6878-3p, hsa-miR-6893-5p, hsa-miR-7160-5p, hsa-miR-7977,
hsa-miR-8079, hsa-miR-887-5p, hsa-miR-940

microRNA set: glycolipid metabolic process (GO:0006664)
